GTEx eQTL 2025
Organism: Homo sapiens
Source: Harmonizome
Significance values for all gene-SNP pairs testing likelihood that SNP affects gene expression

H1-0 (chr22_37808082_C_T_b38; SNP on Chromosome 22 (Genotype Tissue Expression, rs710187))
HLA-DRB1 (chr6_32548938_C_T_b38; SNP on Chromosome 6 (Genotype Tissue Expression, rs62405638))
CCDC171 (chr9_15862079_A_C_b38; SNP on Chromosome 9 (Genotype Tissue Expression, rs10732335))
LYLDT1 (chr12_48482440_T_C_b38; SNP on Chromosome 12 (Genotype Tissue Expression, rs2731063))
PSG5 (chr19_43185499_G_C_b38; SNP on Chromosome 19 (Genotype Tissue Expression, rs61179876))
MYO5B (chr18_50189351_T_G_b38; SNP on Chromosome 18 (Genotype Tissue Expression, rs1705547))
CEACAM7 (chr19_41675017_C_G_b38; SNP on Chromosome 19 (Genotype Tissue Expression, rs7250319))
CAND2 (chr3_12801433_G_A_b38; SNP on Chromosome 3 (Genotype Tissue Expression, rs9820977))
P4HTM (chr3_48959173_C_T_b38; SNP on Chromosome 3 (Genotype Tissue Expression, rs6786665))
TSPAN32 (chr11_3650816_C_T_b38; SNP on Chromosome 11 (Genotype Tissue Expression, rs59449918))
EBPL, KPNA3 (chr13_49692408_A_G_b38; SNP on Chromosome 13 (Genotype Tissue Expression, rs7983905))
NDUFC1 (chr4_139284774_T_C_b38; SNP on Chromosome 4 (Genotype Tissue Expression, rs59733101))
LRRC37A2, ARL17B (chr17_46018101_T_C_b38; SNP on Chromosome 17 (Genotype Tissue Expression, rs58879558))
ELFN2 (chr22_37403061_G_C_b38; SNP on Chromosome 22 (Genotype Tissue Expression, rs5756669))
ZFP90 (chr16_68551382_G_C_b38; SNP on Chromosome 16 (Genotype Tissue Expression, rs1069288))
LY6D (chr8_142786009_A_C_b38; SNP on Chromosome 8 (Genotype Tissue Expression, rs2239703))
RIMS3 (chr1_40708508_C_G_b38; SNP on Chromosome 1 (Genotype Tissue Expression, rs7518568))
DNAAF1 (chr16_84176132_T_C_b38; SNP on Chromosome 16 (Genotype Tissue Expression, rs2288020))
DCDC1 (chr11_31376595_C_G_b38; SNP on Chromosome 11 (Genotype Tissue Expression, rs483534))
ADCK2 (chr7_140678164_T_C_b38; SNP on Chromosome 7 (Genotype Tissue Expression, rs2968556))
CAND1 (chr12_67265906_G_T_b38; SNP on Chromosome 12 (Genotype Tissue Expression, rs698123))
CEP192 (chr18_13109880_T_C_b38; SNP on Chromosome 18 (Genotype Tissue Expression, rs1786270))
PRSS48 (chr4_151254016_T_C_b38; SNP on Chromosome 4 (Genotype Tissue Expression, rs7663659))
PLCH1 (chr3_155702290_C_T_b38; SNP on Chromosome 3 (Genotype Tissue Expression, rs183088))
VRK3 (chr19_49973614_C_G_b38; SNP on Chromosome 19 (Genotype Tissue Expression, rs35248548))
SNORC (chr2_232887666_A_T_b38; SNP on Chromosome 2 (Genotype Tissue Expression, rs2250654))
GPATCH2L (chr14_76150684_T_G_b38; SNP on Chromosome 14 (Genotype Tissue Expression, rs4313740))
PROK1 (chr1_110420178_T_G_b38; SNP on Chromosome 1 (Genotype Tissue Expression, rs3893159))
SCAPER (chr15_76773047_C_T_b38; SNP on Chromosome 15 (Genotype Tissue Expression, rs34181263))
STXBP2 (chr19_7637689_G_A_b38; SNP on Chromosome 19 (Genotype Tissue Expression, rs8103237))
